# negative regulation of proteasomal ubiquitin-dependent protein catabolic process

Organism: Danio rerio
Source: Gene Ontology annotations
Aspect: biological process
Evidence codes: IBA biological aspect of ancestor; ISS sequence or structural similarity

Any process that stops, prevents, or reduces the frequency, rate or extent of the breakdown of a protein or peptide by hydrolysis of its peptide bonds, initiated by the covalent attachment of ubiquitin, and mediated by the proteasome.

Genes annotated directly (4):
- bag6l (BCL2 associated athanogene 6, like): involved in, ISS
- hsp90ab1 (heat shock protein 90 alpha family class B member 1): involved in, ISS
- n4bp1 (nedd4 binding protein 1): involved in, ISS; IBA
- ubxn1 (UBX domain protein 1): involved in, ISS; IBA

Identifier: GO:0032435
Synonyms: down regulation of proteasomal ubiquitin-dependent protein catabolic process; down-regulation of proteasomal ubiquitin-dependent protein catabolic process; downregulation of proteasomal ubiquitin-dependent protein catabolic process
Parent terms: is a regulation of proteasomal ubiquitin-dependent protein catabolic process; is a negative regulation of proteasomal protein catabolic process; is a negative regulation of ubiquitin-dependent protein catabolic process
Regulates: negatively regulates proteasome-mediated ubiquitin-dependent protein catabolic process
